GO term: oxidoreductase activity
Species: Candida dubliniensis CD36
Database: Gene Ontology annotations
Description: Catalysis of an oxidation-reduction (redox) reaction, a reversible chemical reaction in which the oxidation state of an atom or atoms within a molecule is altered. One substrate acts as a hydrogen or electron donor and becomes oxidized, while the other acts as hydrogen or electron acceptor and becomes reduced.
Identifier: GO:0016491
Synonyms: redox activity
Parent terms: is a catalytic activity
Child terms with annotated genes: monooxygenase activity (21); steroid dehydrogenase activity (3); oxidoreductase activity, acting on CH-OH group of donors (33); oxidoreductase activity, acting on the CH-CH group of donors (16); oxidoreductase activity, acting on the CH-NH2 group of donors (8); oxidoreductase activity, acting on the CH-NH group of donors (4); oxidoreductase activity, acting on NAD(P)H (20); oxidoreductase activity, acting on other nitrogenous compounds as donors (1); oxidoreductase activity, acting on a sulfur group of donors (10); oxidoreductase activity, acting on a heme group of donors (2); oxidoreductase activity, acting on diphenols and related substances as donors (2); oxidoreductase activity, acting on peroxide as acceptor (14); oxidoreductase activity, acting on single donors with incorporation of molecular oxygen (8); oxidoreductase activity, acting on paired donors, with incorporation or reduction of molecular oxygen (29); oxidoreductase activity, acting on superoxide radicals as acceptor (3); oxidoreductase activity, acting on metal ions (1); oxidoreductase activity, acting on CH or CH2 groups (3); oxidoreductase activity, acting on iron-sulfur proteins as donors (1); oxidoreductase activity, acting on the aldehyde or oxo group of donors (15); dioxygenase activity (9)
Aspect: molecular function
Evidence codes: IEA electronic annotation

Genes annotated directly: enables, IEA (169):
ADH1, ADH2, ADH5, AHP1, AHP2, ALD5, ALD6, ALO1, ARA1, ARD, ARH2, AYR1, AYR2, CBP1, CBR1, CD36_00340, CD36_03230, CD36_04180, CD36_05660, CD36_06290, CD36_10170, CD36_10340, CD36_10590, CD36_10820, CD36_11060,
CD36_13380, CD36_15780, CD36_16390, CD36_18260, CD36_19080, CD36_20030, CD36_21190, CD36_21350, CD36_22280, CD36_25520, CD36_25810, CD36_28440, CD36_30260, CD36_31530, CD36_32410, CD36_32760, CD36_32930, CD36_33900, CD36_34520, CD36_34525, CD36_35150, CD36_40440, CD36_40660, CD36_41930, CD36_43040,
CD36_43110, CD36_43120, CD36_45800, CD36_52470, CD36_52680, CD36_54740, CD36_60380, CD36_60390, CD36_60400, CD36_60410, CD36_61530, CD36_62710, CD36_64400, CD36_65100, CD36_70210, CD36_71010, CD36_71830, CD36_72690, CD36_73970, CD36_82050, CD36_83470, CD36_83580, CD36_84290, CD36_85050, CD36_85610,
CD36_86140, CD36_86310, CD36_86820, CD36_87240, CFL1, CFL11, CFL2, CFL4, CFL5, CPR-C2, CYB2, DAO1, DAO2, DOT5, EBP1, EBP7, ECM17, ERG25, ERG251, ERG3, ETR1, FAD2, FAD3, FDH3, FET33,
FMA1, FOX2, FRE10, FRE3, FRE7, FRE9, FRP1, FRP2, GDH2, GDH3, GLR1, GLT1, GND1, GPD1, GPD2, GRE3, GUT2, HEM14, HIS4, HOM6, HPD1, IFE1, IFE2, IFG3, IFR1,
IFR2, ILV5, IMH3, LPD1, MCR1, MDH1, MDH1-1, MDH1-3, MET10, MRF1, MSC7, NCP1, NDE1, NUO24, OSM1, OSM2, OYE2, OYE22, OYE23, OYE32, PRO2, PRX1, PST1, PST2, PST3,
PUT2, RNR21, RNR22, SCS7, SDH1, SDH12, SDH2, SLD1, SOU2, SUR2, TRP99, TRR1, XYL2, YCP4, YHB1, YHB4, YHB5, YIM1, YMX6

Further genes annotated to more specific terms (109):
- CD36_00980 (peptide-methionine (R)-S-oxide reductase)
- CD36_15100 (uncharacterized protein)
- AMO2 (Amo2p)
- COX15 (Cox15p)
- TDH3 (glyceraldehyde-3-phosphate dehydrogenase (phosphorylating))
- ERG5 (C-22 sterol desaturase)
- POX1 (Pox1p)
- CD36_51040 (putative monooxygenase)
- IDP1 (isocitrate dehydrogenase (NADP(+)))
- CD36_44030 (uncharacterized protein)
- CD36_53820 (uncharacterized protein)
- URA1 (dihydroorotate dehydrogenase)
- NPD1 (putative nitronate monooxygenase)
- LYS12 (homoisocitrate dehydrogenase)
- FAS1 (tetrafunctional fatty acid synthase subunit)
- CD36_23020 (uncharacterized protein)
- HOM2 (aspartate-semialdehyde dehydrogenase)
- ERO1 (ER oxidoreductin)
- PDA1 (pyruvate dehydrogenase (acetyl-transferring) subunit E1 alpha)
- CD36_21010 (uncharacterized protein)
- GRX3 (monothiol glutaredoxin)
- HQD2 (uncharacterized protein)
- ALK6 (Alk6p)
- IFM3 (Ifm3p)
- HMG1 (hydroxymethylglutaryl-CoA reductase (NADPH))
- COQ6 (putative N,N-dimethylaniline monooxygenase)
- DES1 (Des1p)
- ALK3-A (uncharacterized protein)
- ARG5,6 (bifunctional acetylglutamate kinase/N-acetyl-gamma-glutamyl-phosphate reductase)
- SOD3 (Sod3p)
- TTR1 (dithiol glutaredoxin)
- NDH51 (Ndh51p)
- CD36_02120 (uncharacterized protein)
- CD36_08120 (uncharacterized protein)
- CDG1 (Cdg1p)
- CD36_16550 (succinate dehydrogenase cytochrome b subunit SDH3)
- CD36_60860 (peroxiredoxin)
- CYP52A5 (uncharacterized protein)
- AMO1 (Amo1p)
- FDH1 (formate dehydrogenase (NAD+))
- CD36_19630 (uncharacterized protein)
- DIT2 (putative cytochrome)
- OLE2 (Ole2p)
- GPX2 (Gpx2p)
- CD36_07110 (monothiol glutaredoxin)
- IDP2 (isocitrate dehydrogenase (NADP(+)))
- CD36_44370 (methylenetetrahydrofolate dehydrogenase (NAD(+)))
- RNR3 (Rnr3p)
- CD36_08510 (uncharacterized protein)
- ERG26 (sterol-4-alpha-carboxylate 3-dehydrogenase (decarboxylating))
- CD36_10410 (acireductone dioxygenase (Ni2+-requiring))
- CD36_22100 (uncharacterized protein)
- SER33 (phosphoglycerate dehydrogenase)
- NUC2 (Nuc2p)
- ALK8 (Alk8p)
- CD36_81460 (uncharacterized protein)
- GTT11 (Gtt11p)
- CD36_16490 (uncharacterized protein)
- CD36_21520 (uncharacterized protein)
- SSP96 (Ssp96p)
- IDH2 (isocitrate dehydrogenase (NAD(+)))
- SOX1 (uncharacterized protein)
- GPX3 (Gpx3p)
- CD36_34410 (uncharacterized protein)
- ALI1 (Ali1p)
- ALK2 (Alk2p)
- FMO1 (Fmo1p)
- CD36_16110 (uncharacterized protein)
- MIS12 (Mis12p)
- CD36_46170 (uncharacterized protein)
- ZWF1 (glucose-6-phosphate dehydrogenase)
- CD36_81730 (mitochondrial 37S ribosomal protein mS43)
- PDX3 (pyridoxamine-phosphate oxidase)
- CD36_51470 (uncharacterized protein)
- ERG4 (delta(24(24(1)))-sterol reductase)
- GPX1 (Gpx1p)
- CD36_20740 (uncharacterized protein)
- AOX1 (Aox1p)
- POX1-3 (acyl-CoA oxidase)
- OLE1 (stearoyl-CoA 9-desaturase)
- AOX2 (Aox2p)
- RNR1 (ribonucleotide-diphosphate reductase subunit)
- CD36_53500 (uncharacterized protein)
- ERG24 (delta(14)-sterol reductase)
- CD36_53880 (uncharacterized protein)
- CD36_40320 (histone demethylase)
- KGD1 (alpha-ketoglutarate dehydrogenase)
- FESUR1 (Fesur1p)
- IDH1 (isocitrate dehydrogenase (NAD(+)))
- LEU2 (3-isopropylmalate dehydrogenase)
- OFD1 (oxidative DNA demethylase)
- CCP1 (cytochrome-c peroxidase)
- DFG10 (putative polyprenol reductase)
- CD36_85770 (uncharacterized protein)
- MAE1 (malate dehydrogenase (oxaloacetate-decarboxylating))
- CD36_81040 (uncharacterized protein)
- CD36_54160 (mitochondrial 37S ribosomal protein mS42)
- GTT13 (Gtt13p)
- CD36_15160 (uncharacterized protein)
- GOR1 (glyoxylate reductase)
- CD36_46510 (uncharacterized protein)
- MIA40 (Mia40p)
- CD36_18330 (flavin-containing monooxygenase)
- CD36_51810 (putative electron-transferring-flavoprotein dehydrogenase)
- TRX1 (thioredoxin)
- CD36_32890 (uncharacterized protein)
- CD36_00990 (trans-2-enoyl-CoA reductase (NADPH))
- ERG11 (sterol 14-demethylase)
- PXP2 (Pxp2p)
